COBALT LEVELS
Homo sapiens, Enrichr library GWAS Catalog 2025

Set type: genes mapped to variants associated with a trait
Resource: https://www.ebi.ac.uk/gwas

Genes (19):
- ADAMTS13 (ADAM metallopeptidase with thrombospondin type 1 motif 13)
- ASAH2B (N-acylsphingosine amidohydrolase 2B)
- CDH20 (cadherin 20)
- GSE1 (Gse1 coiled-coil protein)
- IGSF21 (immunoglobin superfamily member 21)
- KCNH1 (potassium voltage-gated channel subfamily H member 1)
- KIAA1958 (KIAA1958)
- KIF7 (kinesin family member 7)
- MAGI1 (membrane associated guanylate kinase, WW and PDZ domain containing 1)
- MAPK10 (mitogen-activated protein kinase 10)
- MC4R (melanocortin 4 receptor)
- MGAT4C (MGAT4 family member C)
- NFIA (nuclear factor I A)
- SGMS1 (sphingomyelin synthase 1)
- SLC12A8 (solute carrier family 12 member 8)
- TAFA3 (TAFA chemokine like family member 3)
- TMTC2 (transmembrane O-mannosyltransferase targeting cadherins 2)
- TOMM20 (translocase of outer mitochondrial membrane 20)
- ZMIZ1 (zinc finger MIZ-type containing 1)
